Turkey rhinotracheitis virus: curated Gene Ontology annotations
Source: UniProt-GOA
Evidence codes: ISS sequence or structural similarity

host cell Golgi membrane (cellular component, GO:0044178)
- F (Fusion glycoprotein F0): located in, ISS

host cell cytoplasm (cellular component, GO:0030430)
- M (Matrix protein): located in, ISS
- 22K (Protein M2-1): located in, ISS

host cell nucleus (cellular component, GO:0042025)
- M: located in, ISS
- 22K: located in, ISS

host cell plasma membrane (cellular component, GO:0020002)
- M: located in, ISS
- F: located in, ISS

virion membrane (cellular component, GO:0055036)
- F: located in, ISS
